# negative regulation of mitochondrial depolarization (GO:0051902)

Organism: Homo sapiens
Source: miEAA, GO Annotations indirect mature

microRNAs (133):
- hsa-miR-3606-3p
- hsa-miR-16-1-3p
- hsa-miR-143-3p
- hsa-miR-30b-5p
- hsa-miR-135a-5p
- hsa-miR-18a-5p
- hsa-let-7e-5p
- hsa-miR-503-5p
- hsa-let-7b-5p
- hsa-miR-3681-3p
- hsa-miR-33b-5p
- hsa-miR-34b-3p
- hsa-miR-520d-3p
- hsa-miR-548ah-5p
- hsa-miR-4500
- hsa-miR-6838-5p
- hsa-miR-31-5p
- hsa-let-7g-5p
- hsa-miR-519d-3p
- hsa-miR-365a-3p
- hsa-miR-302c-3p
- hsa-miR-16-5p
- hsa-miR-216b-5p
- hsa-miR-1284
- hsa-miR-5583-5p
- hsa-miR-26a-1-3p
- hsa-miR-6730-5p
- hsa-miR-520b-3p
- hsa-miR-216a-3p
- hsa-miR-451a
- hsa-miR-33a-5p
- hsa-miR-21-5p
- hsa-miR-181c-5p
- hsa-miR-4735-5p
- hsa-miR-513a-3p
- hsa-miR-520c-3p
- hsa-miR-513c-3p
- hsa-let-7i-5p
- hsa-miR-7-5p
- hsa-miR-4639-5p
- hsa-let-7f-5p
- hsa-let-7c-5p
- hsa-miR-190b-5p
- hsa-miR-429
- hsa-miR-224-5p
- hsa-miR-15a-5p
- hsa-miR-1225-3p
- hsa-miR-23b-3p
- hsa-miR-195-5p
- hsa-miR-520a-3p
- hsa-miR-708-5p
- hsa-miR-103a-3p
- hsa-miR-4796-3p
- hsa-miR-4738-3p
- hsa-miR-576-5p
- hsa-miR-375-3p
- hsa-miR-98-5p
- hsa-miR-4502
- hsa-miR-922
- hsa-miR-96-5p
- hsa-miR-181d-5p
- hsa-miR-196b-5p
- hsa-miR-154-5p
- hsa-miR-202-3p
- hsa-miR-204-5p
- hsa-miR-181a-5p
- hsa-miR-302d-3p
- hsa-miR-211-5p
- hsa-miR-526b-3p
- hsa-miR-372-3p
- hsa-miR-520e-3p
- hsa-miR-424-5p
- hsa-miR-181b-5p
- hsa-miR-93-5p
- hsa-miR-302e
- hsa-miR-138-1-3p
- hsa-miR-27b-3p
- hsa-miR-5700
- hsa-miR-302a-3p
- hsa-miR-15a-3p
- hsa-miR-9-5p
- hsa-miR-29a-3p
- hsa-miR-206
- hsa-miR-139-5p
- hsa-miR-4458
- hsa-miR-136-5p
- hsa-miR-24-2-5p
- hsa-miR-27a-3p
- hsa-miR-1915-3p
- hsa-miR-15b-5p
- hsa-miR-182-5p
- hsa-miR-376c-3p
- hsa-miR-125b-5p
- hsa-miR-3675-3p
- hsa-miR-34a-5p
- hsa-miR-203a-3p
- hsa-miR-20b-5p
- hsa-miR-3129-3p
- hsa-miR-497-5p
- hsa-miR-630
- hsa-miR-128-3p
- hsa-miR-205-5p
- hsa-miR-200c-3p
- hsa-miR-4263
- hsa-miR-125a-5p
- hsa-miR-29b-3p
- hsa-let-7d-5p
- hsa-miR-29c-3p
- hsa-miR-106a-5p
- hsa-miR-215-5p
- hsa-miR-2278
- hsa-miR-448
- hsa-let-7a-5p
- hsa-miR-1270
- hsa-miR-184
- hsa-miR-106b-5p
- hsa-miR-34c-5p
- hsa-miR-494-3p
- hsa-miR-3609
- hsa-miR-34b-5p
- hsa-miR-153-3p
- hsa-miR-200b-3p
- hsa-miR-20a-5p
- hsa-miR-449a
- hsa-miR-17-5p
- hsa-miR-3662
- hsa-miR-7852-3p
- hsa-miR-192-5p
- hsa-miR-302b-3p
- hsa-miR-148a-3p
- hsa-miR-126-3p
- hsa-miR-34a-3p
- hsa-miR-373-3p
